Organism: Rattus norvegicus
Source: Rat Genome Database disease ontology annotations
Evidence codes: IMP mutant phenotype; ISO sequence orthology

Genes annotated directly (5):
- Ccl4 (C-C motif chemokine ligand 4): ISO PMID:17393419
- Cd4 (Cd4 molecule): treatment, IMP PMID:1730259
- Ifng (interferon gamma): ISO from CTD PMID:19203382
- Qpct (glutaminyl-peptide cyclotransferase): ISO PMID:23204180
- Tnf (tumor necrosis factor): ISO from CTD PMID:19203382

Further genes annotated to more specific terms (7):
Cyp1a1 Il1b Pstpip1 RT1-CE13 Sod2 Tap1 Tap2

Disease: septic arthritis
An arthritis that involves infection by a pathogen located in joint.
Identifier: DOID:813
Synonyms: Bacterial Arthritis; infectious arthritis; Suppurative Arthritis; viral arthritis
Parent terms: is a arthritis
Child terms with annotated genes: PAPA syndrome (2); reactive arthritis (5)
